regulation of epithelial cell migration
Rattus norvegicus, Gene Ontology annotations

Any process that modulates the frequency, rate or extent of epithelial cell migration.

Identifier: GO:0010632
Parent terms: is a regulation of cell migration; is a regulation of multicellular organismal process
Regulates: regulates epithelial cell migration
Child terms with annotated genes: negative regulation of epithelial cell migration (20); positive regulation of epithelial cell migration (57); regulation of keratinocyte migration (16)
Aspect: biological process
Evidence codes: IEA electronic annotation; ISO sequence orthology; ISS sequence or structural similarity

Genes annotated directly (6):
- Arsb (arylsulfatase B): involved in, ISS; IEA; ISO
- Coro1c (coronin 1C): involved in, IEA; ISO
- Macf1 (microtubule-actin crosslinking factor 1): involved in, ISS; ISO
- Ptk2 (protein tyrosine kinase 2): involved in, ISO
- Sash1 (SAM and SH3 domain containing 1): involved in, IEA; ISO
- Src (SRC proto-oncogene, non-receptor tyrosine kinase): involved in, ISO

Further genes annotated to more specific terms (73):
AABR07031491.2 Adam9 Adipor1 Aqp1 Arf6 Bmpr2 Capn7 Ccr6 Cd63 Clasp1 Clasp2 Ctsh Dab2ip Dock1 Dock5 Dusp10 Enpp2 Epb41l4b Epb41l5 Eppk1 Evl Fgf10 Fgf7 Gab2 Glipr2
Has2 Hbegf Hdac6 Hif1a Ifng Il4 Insl3 Iqsec1 Itga2 Itga3 Jun Map4k4 Mapre2 Marveld3 Mcc Mir130a Mir221 Mir222 Mmp9 Mtor Patj Pfn1 Pfn2 Plcg1 Plcg2
Ppm1f Prkce Pten Ptpn23 Ptprg Ptprr Rab11a Rab25 Rreb1 Rtn4 Scrib Sdc2 Sema3a Serpine1 Sox9 Tac1 Tacr1 Tacstd2 Tgfb2 Tgfbr2 Tgfbr3 Vil1 Vim
